Phenotype: Eyelid coloboma
Species: Homo sapiens
Database: Human Phenotype Ontology gene annotations
Description: A short discontinuity of the margin of the lower or upper eyelid.
Identifier: HP:0000625
Synonyms: Cleft eyelid; Full thickness defect of the eyelid; Notched eyelid
Parent terms: is a Aplasia/Hypoplasia of the eyelid
Child terms with annotated genes: Upper eyelid coloboma (9); Lower eyelid coloboma (10)

Genes with this phenotype in their diseases (28):
- ADAR (adenosine deaminase RNA specific): Aicardi-Goutières syndrome (ORPHA:51, frequent)
- ADNP (activity dependent neuroprotector homeobox): ADNP-related multiple congenital anomalies - intellectual disability - autism spectrum disorder (OMIM:615873, 12/63)
- ALX1 (ALX homeobox 1): Frontonasal dysplasia-severe microphthalmia-severe facial clefting syndrome (ORPHA:306542, frequent)
- CCNQ (cyclin Q): Syndactyly-telecanthus-anogenital and renal malformations syndrome (ORPHA:140952, occasional)
- CDH11 (cadherin 11): Branchioskeletogenital syndrome (ORPHA:1299, occasional)
- CHD7 (chromodomain helicase DNA binding protein 7): CHARGE syndrome (ORPHA:138, occasional)
- DHODH (dihydroorotate dehydrogenase (quinone)): Postaxial acrofacial dysostosis (ORPHA:246, very frequent); postaxial acrofacial dysostosis (OMIM:263750)
- ESCO2 (establishment of sister chromatid cohesion N-acetyltransferase 2): Roberts-SC phocomelia syndrome (OMIM:268300)
- FGFR1 (fibroblast growth factor receptor 1): encephalocraniocutaneous lipomatosis (OMIM:613001, 2/5)
- FLI1 (Fli-1 proto-oncogene, ETS transcription factor): Jacobsen syndrome (ORPHA:2308, occasional)
- FREM1 (FRAS1 related extracellular matrix 1): oculotrichoanal syndrome (OMIM:248450, 4/10)
- IFIH1 (interferon induced with helicase C domain 1): Aicardi-Goutières syndrome (ORPHA:51, frequent)
- KCTD1 (potassium channel tetramerization domain containing 1): Scalp-ear-nipple syndrome (ORPHA:2036, occasional)
- KRAS (KRas proto-oncogene, GTPase): oculoectodermal syndrome (OMIM:600268); Oculoectodermal syndrome (ORPHA:3339, occasional)
- LSM11 (LSM11, U7 small nuclear RNA associated): Aicardi-Goutières syndrome (ORPHA:51, frequent)
- POLR1B (RNA polymerase I subunit B): Treacher-Collins syndrome (ORPHA:861, frequent)
- POLR1C (RNA polymerase I and III subunit C): Treacher-Collins syndrome (ORPHA:861, frequent)
- POLR1D (RNA polymerase I and III subunit D): Treacher-Collins syndrome (ORPHA:861, frequent)
- RIPK4 (receptor interacting serine/threonine kinase 4): Bartsocas-Papas syndrome (ORPHA:1234, frequent)
- RNASEH2A (ribonuclease H2 subunit A): Aicardi-Goutières syndrome (ORPHA:51, frequent)
- RNASEH2B (ribonuclease H2 subunit B): Aicardi-Goutières syndrome (ORPHA:51, frequent)
- RNASEH2C (ribonuclease H2 subunit C): Aicardi-Goutières syndrome (ORPHA:51, frequent)
- RNU7-1 (RNA, U7 small nuclear 1): Aicardi-Goutières syndrome (ORPHA:51, frequent)
- RPL26 (ribosomal protein L26): Diamond-Blackfan anemia 11 (OMIM:614900, 1/1)
- SAMHD1 (SAM and HD domain containing deoxynucleoside triphosphate triphosphohydrolase 1): Aicardi-Goutières syndrome (ORPHA:51, frequent)
- SEMA3E (semaphorin 3E): CHARGE syndrome (ORPHA:138, occasional)
- TCOF1 (treacle ribosome biogenesis factor 1): Treacher-Collins syndrome (ORPHA:861, frequent)
- TREX1 (three prime repair exonuclease 1): Aicardi-Goutières syndrome (ORPHA:51, frequent)

Further genes annotated to more specific terms (8):
- TXNL4A (thioredoxin like 4A)
- SLC25A24 (solute carrier family 25 member 24)
- EDNRA (endothelin receptor type A)
- TWIST1 (twist family bHLH transcription factor 1)
- FRAS1 (Fraser extracellular matrix complex subunit 1)
- POLR1A (RNA polymerase I subunit A)
- SF3B2 (splicing factor 3b subunit 2)
- SF3B4 (splicing factor 3b subunit 4)
